Relations of Homo sapiens TRIM25 in curated interaction databases, through Pathway Commons (part 3 of 3)

TRIM25 interacts with RNA5S17 (BioGRID) [PMID 29117863]; RNA5S2 (BioGRID) [PMID 29117863]; RNA5S3 (BioGRID) [PMID 29117863]; RNA5S4 (BioGRID) [PMID 29117863]; RNA5S5 (BioGRID) [PMID 29117863]; RNA5S6 (BioGRID) [PMID 29117863]; RNA5S7 (BioGRID) [PMID 29117863]; RNA5S8 (BioGRID) [PMID 29117863]; RNA5S9 (BioGRID) [PMID 29117863]; RNA5SP145 (BioGRID) [PMID 29117863]; RNA5SP162 (BioGRID) [PMID 29117863]; RNA5SP191 (BioGRID) [PMID 29117863]; RNA5SP202 (BioGRID) [PMID 29117863]; RNA5SP259 (BioGRID) [PMID 29117863]; RNA5SP352 (BioGRID) [PMID 29117863]; RNA5SP506 (BioGRID) [PMID 29117863]; RNA5SP74 (BioGRID) [PMID 29117863]; RNASEH1 (BioGRID) [PMID 29117863]; RNASEH2A (BioGRID) [PMID 29117863]; RNASEK (BioGRID) [PMID 29117863]; RNASEK-C17orf49 (BioGRID) [PMID 29117863]; RNASET2 (BioGRID) [PMID 29117863]; RNF121 (BioGRID) [PMID 29117863]; RNF135 (BioGRID) [PMID 35913217]; RNF2 (BioGRID) [PMID 24457600].
TRIM25 interacts with RNF216 (BioGRID) [PMID 29117863]; RNF216P1 (BioGRID) [PMID 29117863]; RNF220 (BioGRID) [PMID 29117863]; RNF31 (BioGRID) [PMID 21292167, 29117863]; RNF34 (BioGRID) [PMID 29117863]; RNF38 (BioGRID) [PMID 29117863]; RNF4 (BioGRID) [PMID 29117863]; RNF41 (BioGRID) [PMID 29117863]; RNF8 (BioGRID) [PMID 29117863]; RNGTT (BioGRID) [PMID 29117863]; RNPEP (BioGRID) [PMID 26344197, 29117863]; RNPEPL1 (BioGRID) [PMID 29117863]; RNU1-1 (BioGRID) [PMID 29117863]; RNU1-11P (BioGRID) [PMID 29117863]; RNU1-18P (BioGRID) [PMID 29117863]; RNU1-19P (BioGRID) [PMID 29117863]; RNU1-2 (BioGRID) [PMID 29117863]; RNU1-27P (BioGRID) [PMID 29117863]; RNU1-28P (BioGRID) [PMID 29117863]; RNU1-3 (BioGRID) [PMID 29117863]; RNU1-4 (BioGRID) [PMID 29117863]; RNU12 (BioGRID) [PMID 29117863]; RNU4-1 (BioGRID) [PMID 29117863]; RNU4-2 (BioGRID) [PMID 29117863]; RNU4ATAC (BioGRID) [PMID 29117863].
TRIM25 interacts with RNU5A-1 (BioGRID) [PMID 29117863]; RNU5E-6P (BioGRID) [PMID 29117863]; RNU5F-1 (BioGRID) [PMID 29117863]; RNU6-8 (BioGRID) [PMID 29117863]; RNU6ATAC (BioGRID) [PMID 29117863]; RNU7-1 (BioGRID) [PMID 29117863]; RNVU1-14 (BioGRID) [PMID 29117863]; RNVU1-17 (BioGRID) [PMID 29117863]; RNVU1-18 (BioGRID) [PMID 29117863]; RNVU1-19 (BioGRID) [PMID 29117863]; RNVU1-6 (BioGRID) [PMID 29117863]; RNVU1-7 (BioGRID) [PMID 29117863]; ROBO1 (BioGRID) [PMID 29117863]; RPA1 (BioGRID) [PMID 24399297]; RPL10 (BioGRID) [PMID 29117863]; RPL10A (BioGRID) [PMID 29117863]; RPL11 (BioGRID) [PMID 29117863]; RPL12 (BioGRID) [PMID 29117863]; RPL13 (BioGRID) [PMID 29117863]; RPL13A (IntAct/BioGRID) [PMID 23853584, 29117863]; RPL13AP2 (BioGRID) [PMID 29117863]; RPL14 (BioGRID) [PMID 29117863]; RPL15 (BioGRID) [PMID 29117863, 33961781]; RPL17 (BioGRID) [PMID 29117863]; RPL18 (BioGRID) [PMID 29117863].
TRIM25 interacts with RPL18A (BioGRID) [PMID 29117863]; RPL18AP3 (BioGRID) [PMID 29117863]; RPL18P11 (BioGRID) [PMID 29117863]; RPL19 (BioGRID) [PMID 29117863]; RPL21 (BioGRID) [PMID 29117863]; RPL22 (BioGRID) [PMID 29117863]; RPL23A (IntAct/BioGRID) [PMID 23853584, 29117863]; RPL26 (BioGRID) [PMID 29117863]; RPL27 (BioGRID) [PMID 29117863]; RPL27A (BioGRID) [PMID 29117863]; RPL28 (IntAct/BioGRID) [PMID 22810585, 29117863]; RPL3 (BioGRID) [PMID 29117863]; RPL30 (BioGRID) [PMID 29117863]; RPL31 (BioGRID) [PMID 29117863]; RPL32 (BioGRID) [PMID 29117863]; RPL34 (BioGRID) [PMID 29117863]; RPL35 (BioGRID) [PMID 29117863]; RPL35A (BioGRID) [PMID 29117863]; RPL36 (BioGRID) [PMID 29117863]; RPL36AL (BioGRID) [PMID 29117863]; RPL37 (BioGRID) [PMID 29117863]; RPL37A (BioGRID) [PMID 29117863]; RPL38 (BioGRID) [PMID 29117863]; RPL4 (BioGRID) [PMID 29117863]; RPL5 (BioGRID) [PMID 29117863].
TRIM25 interacts with RPL6 (BioGRID) [PMID 29117863]; RPL7 (BioGRID) [PMID 29117863]; RPL7A (BioGRID) [PMID 29117863]; RPL7AP66 (BioGRID) [PMID 29117863]; RPL7L1 (BioGRID) [PMID 29117863]; RPL8 (BioGRID) [PMID 29117863]; RPL9 (BioGRID) [PMID 29117863]; RPL9P7 (BioGRID) [PMID 29117863]; RPL9P8 (BioGRID) [PMID 29117863]; RPLP0 (IntAct/BioGRID) [PMID 22810585, 29117863]; RPLP0P6 (IntAct) [PMID 22810585]; RPLP1 (IntAct/BioGRID) [PMID 22810585, 29117863]; RPLP2 (BioGRID) [PMID 29117863]; RPRD1B (BioGRID) [PMID 29117863, 36171622]; RPS10 (IntAct/BioGRID) [PMID 22810585, 29117863]; RPS10-NUDT3 (BioGRID) [PMID 29117863]; RPS11 (BioGRID) [PMID 29117863]; RPS12 (BioGRID) [PMID 29117863]; RPS13 (BioGRID) [PMID 29117863]; RPS14 (BioGRID) [PMID 29117863]; RPS15 (BioGRID) [PMID 29117863]; RPS15A (BioGRID) [PMID 29117863]; RPS16 (BioGRID) [PMID 29117863]; RPS17 (BioGRID) [PMID 29117863]; RPS18 (IntAct) [PMID 22810585].
TRIM25 interacts with RPS19 (BioGRID) [PMID 29117863]; RPS2 (IntAct/BioGRID) [PMID 22810585, 29117863]; RPS20 (BioGRID) [PMID 29117863]; RPS20P14 (BioGRID) [PMID 29117863]; RPS23 (BioGRID) [PMID 29117863]; RPS24 (IntAct/BioGRID) [PMID 22810585, 29117863]; RPS25 (BioGRID) [PMID 29117863]; RPS26 (BioGRID) [PMID 29117863]; RPS27A (BioGRID) [PMID 24399297, 29117863]; RPS29 (BioGRID) [PMID 29117863]; RPS2P46 (BioGRID) [PMID 29117863]; RPS2P5 (BioGRID) [PMID 29117863]; RPS3 (IntAct/BioGRID) [PMID 22810585, 29117863]; RPS3A (BioGRID) [PMID 29117863]; RPS3P6 (BioGRID) [PMID 29117863]; RPS3P7 (BioGRID) [PMID 29117863]; RPS4X (BioGRID) [PMID 29117863]; RPS4XP17 (BioGRID) [PMID 29117863]; RPS5 (IntAct) [PMID 22810585]; RPS6 (BioGRID) [PMID 29117863]; RPS6KA2 (BioGRID) [PMID 29117863]; RPS6KB1 (BioGRID) [PMID 29117863]; RPS7 (BioGRID) [PMID 29117863]; RPS8 (BioGRID) [PMID 29117863]; RPS9 (BioGRID) [PMID 29117863].
TRIM25 interacts with RPSA (IntAct/BioGRID) [PMID 22810585, 29117863]; RPSAP14 (BioGRID) [PMID 29117863]; RPSAP26 (BioGRID) [PMID 29117863]; RPTOR (BioGRID) [PMID 29117863]; RRBP1 (BioGRID) [PMID 29117863]; RREB1 (BioGRID) [PMID 29117863]; RRM2 (BioGRID) [PMID 29117863]; RSBN1L (BioGRID) [PMID 29117863]; RSL1D1 (BioGRID) [PMID 29117863]; RSPH9 (BioGRID) [PMID 29117863]; RTCB (IntAct/BioGRID) [PMID 22810585, 28169297, 29117863]; RTL10 (BioGRID) [PMID 29117863]; RTN3 (BioGRID) [PMID 29117863, 34313226]; RTN4 (BioGRID) [PMID 29117863]; RTN4RL1 (BioGRID) [PMID 29117863]; RTRAF (BioGRID) [PMID 26344197]; RUNX1 (BioGRID) [PMID 28533407]; RUSC2 (BioGRID) [PMID 29117863]; RUVBL1 (IntAct) [PMID 22810585]; RUVBL2 (IntAct) [PMID 22810585]; RXRA (BioGRID) [PMID 29117863]; RYBP (IntAct/BioGRID) [PMID 29117863, 34316702]; RYR2 (BioGRID) [PMID 29117863]; S100A6 (BioGRID) [PMID 29117863]; S100A7 (BioGRID) [PMID 29117863].
TRIM25 interacts with S100A8 (BioGRID) [PMID 29117863]; S100A9 (BioGRID) [PMID 29117863]; SAAL1 (BioGRID) [PMID 29117863]; SACM1L (BioGRID) [PMID 29117863]; SACS (BioGRID) [PMID 29117863]; SAMD11 (BioGRID) [PMID 29117863]; SAMD4A (BioGRID) [PMID 29117863]; SAMHD1 (BioGRID) [PMID 29117863]; SAP30BP (BioGRID) [PMID 29117863]; SAP30L-AS1 (BioGRID) [PMID 29117863]; SAPCD2 (BioGRID) [PMID 29117863]; SARS1 (BioGRID) [PMID 26344197]; SART1 (BioGRID) [PMID 29117863]; SART3 (BioGRID) [PMID 29117863]; SBNO2 (BioGRID) [PMID 29117863]; SCAMP3 (BioGRID) [PMID 29117863]; SCAMP4 (BioGRID) [PMID 29117863]; SCAND3 (BioGRID) [PMID 29117863]; SCARB1 (BioGRID) [PMID 29117863]; SCLY (BioGRID) [PMID 26344197]; SCRIB (IntAct) [PMID 23853584]; SDHAF2 (BioGRID) [PMID 29117863]; SDHAP1 (BioGRID) [PMID 29117863]; SDHAP2 (BioGRID) [PMID 29117863]; SDHB (IntAct) [PMID 23853584].
TRIM25 interacts with SEC22B (BioGRID) [PMID 29117863]; SEC23A (BioGRID) [PMID 29117863]; SEC23B (BioGRID) [PMID 29117863]; SEC24B (BioGRID) [PMID 29117863]; SEC31A (BioGRID) [PMID 26344197, 35831314]; SEC63 (BioGRID) [PMID 29117863]; SECISBP2 (BioGRID) [PMID 29117863]; SEL1L (BioGRID) [PMID 29117863]; SELENOI (BioGRID) [PMID 29117863]; SEMA3B (BioGRID) [PMID 29117863]; SEMA4C (BioGRID) [PMID 29117863]; SEMA6D (BioGRID) [PMID 29117863]; SENP3 (BioGRID) [PMID 29117863]; SENP3-EIF4A1 (BioGRID) [PMID 29117863]; SEPTIN1 (IntAct) [PMID 20064372]; SERINC5 (BioGRID) [PMID 29117863, 35474067]; SERPINB12 (BioGRID) [PMID 29117863]; SERPINB3 (BioGRID) [PMID 29117863]; SERTAD2 (BioGRID) [PMID 29117863]; SETD2 (BioGRID) [PMID 29117863]; SETD3 (BioGRID) [PMID 29117863]; SETD7 (BioGRID) [PMID 29117863]; SETX (BioGRID) [PMID 29117863]; SF3B2 (BioGRID) [PMID 29117863]; SF3B3 (BioGRID) [PMID 29117863].
TRIM25 interacts with SF3B4 (BioGRID) [PMID 29117863]; SFN (BioGRID/HPRD) [PMID 12075357]; SFPQ (BioGRID) [PMID 29117863]; SFT2D2 (BioGRID) [PMID 29117863]; SFXN5 (BioGRID) [PMID 29117863]; SGK1 (BioGRID) [PMID 29117863]; SGMS1 (BioGRID) [PMID 29117863]; SGSM3 (BioGRID) [PMID 29117863]; SGTA (BioGRID) [PMID 29117863]; SH2B2 (BioGRID) [PMID 29117863]; SH2D4A (BioGRID) [PMID 35831314]; SH3BP4 (BioGRID) [PMID 29117863]; SH3BP5L (BioGRID) [PMID 29117863]; SH3PXD2A (BioGRID) [PMID 29117863]; SH3RF1 (BioGRID) [PMID 29117863]; SH3RF3 (BioGRID) [PMID 29117863]; SHANK2 (BioGRID) [PMID 29117863]; SHB (BioGRID) [PMID 29117863]; SHISAL1 (BioGRID) [PMID 29117863]; SHKBP1 (BioGRID) [PMID 29117863]; SHLD2 (BioGRID) [PMID 29117863, 30154076]; SHOC2 (BioGRID) [PMID 29117863]; SHPK (BioGRID) [PMID 29117863]; SHROOM3 (BioGRID) [PMID 29117863]; SIAE (BioGRID) [PMID 29117863].
TRIM25 interacts with SIK2 (BioGRID) [PMID 29117863]; SIK3 (BioGRID) [PMID 29117863]; SIN3A (BioGRID) [PMID 29117863]; SIPA1 (BioGRID) [PMID 29117863]; SIRT6 (BioGRID) [PMID 24169447, 34244565]; SIRT7 (BioGRID) [PMID 32711345]; SKI (BioGRID) [PMID 29117863]; SKP2 (BioGRID) [PMID 29117863]; SLC12A4 (BioGRID) [PMID 29117863]; SLC12A7 (BioGRID) [PMID 29117863]; SLC16A1 (BioGRID) [PMID 29117863]; SLC16A3 (BioGRID) [PMID 29117863]; SLC1A2 (BioGRID) [PMID 29117863]; SLC1A5 (BioGRID) [PMID 29117863]; SLC20A1 (BioGRID) [PMID 29117863]; SLC20A2 (BioGRID) [PMID 29117863]; SLC25A13 (BioGRID) [PMID 29117863]; SLC25A29 (BioGRID) [PMID 29117863]; SLC25A3 (BioGRID) [PMID 29117863]; SLC25A36 (BioGRID) [PMID 29117863]; SLC25A4 (IntAct) [PMID 22810585]; SLC25A43 (BioGRID) [PMID 29117863]; SLC25A5 (IntAct/BioGRID) [PMID 22810585, 29117863]; SLC25A5-AS1 (BioGRID) [PMID 29117863]; SLC25A6 (IntAct/BioGRID) [PMID 22810585, 29117863].
TRIM25 interacts with SLC26A10P (BioGRID) [PMID 29117863]; SLC26A4-AS1 (BioGRID) [PMID 32939012]; SLC27A4 (BioGRID) [PMID 29117863]; SLC29A1 (BioGRID) [PMID 29117863]; SLC2A1 (BioGRID) [PMID 29117863]; SLC31A1 (BioGRID) [PMID 29117863]; SLC35A4 (BioGRID) [PMID 29117863]; SLC35C2 (BioGRID) [PMID 29117863]; SLC35D1 (BioGRID) [PMID 29117863]; SLC35D2 (BioGRID) [PMID 29117863]; SLC35E1 (BioGRID) [PMID 29117863]; SLC35F2 (BioGRID) [PMID 29117863]; SLC38A1 (BioGRID) [PMID 29117863]; SLC39A10 (BioGRID) [PMID 29117863]; SLC39A3 (BioGRID) [PMID 29117863]; SLC39A8 (BioGRID) [PMID 29117863]; SLC3A2 (BioGRID) [PMID 29117863]; SLC43A2 (BioGRID) [PMID 29117863]; SLC43A3 (BioGRID) [PMID 29117863]; SLC44A1 (BioGRID) [PMID 29117863]; SLC4A7 (BioGRID) [PMID 29117863]; SLC52A2 (BioGRID) [PMID 29117863]; SLC5A3 (BioGRID) [PMID 29117863]; SLC5A6 (BioGRID) [PMID 29117863]; SLC66A2 (BioGRID) [PMID 29117863].
TRIM25 interacts with SLC7A5 (BioGRID) [PMID 29117863]; SLC7A5P2 (BioGRID) [PMID 29117863]; SLC7A6 (BioGRID) [PMID 29117863]; SLC7A6OS (BioGRID) [PMID 29117863]; SLC8B1 (BioGRID) [PMID 29117863]; SLCO3A1 (BioGRID) [PMID 29117863]; SLCO5A1 (BioGRID) [PMID 29117863]; SLX9 (BioGRID) [PMID 29117863]; SMAD1-AS1 (BioGRID) [PMID 29117863]; SMAD3 (BioGRID) [PMID 29117863]; SMAD4 (BioGRID) [PMID 29117863]; SMAGP (BioGRID) [PMID 29117863]; SMARCA4 (BioGRID) [PMID 29117863]; SMARCC1 (BioGRID) [PMID 29117863]; SMARCD2 (BioGRID) [PMID 29117863]; SMC4 (BioGRID) [PMID 29117863]; SMCHD1 (BioGRID) [PMID 26344197, 29117863]; SMG1P2 (BioGRID) [PMID 29117863]; SMG1P3 (BioGRID) [PMID 29117863]; SMG1P5 (BioGRID) [PMID 29117863]; SMG6 (BioGRID) [PMID 29117863]; SMG7 (BioGRID) [PMID 29117863]; SMIM13 (BioGRID) [PMID 29117863]; SMOC1 (BioGRID) [PMID 29117863]; SMOX (BioGRID) [PMID 29117863].
TRIM25 interacts with SMPD4 (BioGRID) [PMID 29117863]; SMTN (BioGRID) [PMID 29117863]; SMUG1 (BioGRID) [PMID 29117863]; SMYD4 (BioGRID) [PMID 29117863]; SMYD5 (BioGRID) [PMID 29117863]; SNAPC3 (IntAct) [PMID 23853584]; SNAPC4 (IntAct) [PMID 23853584]; SNAPC5 (BioGRID) [PMID 29117863]; SND1 (BioGRID) [PMID 29117863]; SNHG1 (BioGRID) [PMID 29117863]; SNHG12 (BioGRID) [PMID 29117863]; SNHG19 (BioGRID) [PMID 29117863]; SNHG3 (BioGRID) [PMID 29117863]; SNN (BioGRID) [PMID 29117863]; SNORA13 (BioGRID) [PMID 29117863]; SNORA23 (BioGRID) [PMID 29117863]; SNORA3B (BioGRID) [PMID 29117863]; SNORA50C (BioGRID) [PMID 29117863]; SNORA52 (BioGRID) [PMID 29117863]; SNORA53 (BioGRID) [PMID 29117863]; SNORA73A (BioGRID) [PMID 29117863]; SNORA73B (BioGRID) [PMID 29117863]; SNORA80E (BioGRID) [PMID 29117863]; SNORC (BioGRID) [PMID 29117863]; SNORD10 (BioGRID) [PMID 29117863].
TRIM25 interacts with SNORD101 (BioGRID) [PMID 29117863]; SNORD104 (BioGRID) [PMID 29117863]; SNORD118 (BioGRID) [PMID 29117863]; SNORD12B (BioGRID) [PMID 29117863]; SNORD13 (BioGRID) [PMID 29117863]; SNORD14C (BioGRID) [PMID 29117863]; SNORD14E (BioGRID) [PMID 29117863]; SNORD15A (BioGRID) [PMID 29117863]; SNORD15B (BioGRID) [PMID 29117863]; SNORD16 (BioGRID) [PMID 29117863]; SNORD17 (BioGRID) [PMID 29117863]; SNORD18B (BioGRID) [PMID 29117863]; SNORD18C (BioGRID) [PMID 29117863]; SNORD20 (BioGRID) [PMID 29117863]; SNORD25 (BioGRID) [PMID 29117863]; SNORD26 (BioGRID) [PMID 29117863]; SNORD3A (BioGRID) [PMID 29117863]; SNORD3B-1 (BioGRID) [PMID 29117863]; SNORD3B-2 (BioGRID) [PMID 29117863]; SNORD3C (BioGRID) [PMID 29117863]; SNORD61 (BioGRID) [PMID 29117863]; SNORD83A (BioGRID) [PMID 29117863]; SNORD83B (BioGRID) [PMID 29117863]; SNRNP70 (BioGRID) [PMID 29802200]; SNRPB (BioGRID) [PMID 29117863].
TRIM25 interacts with SNRPD3 (BioGRID) [PMID 29117863]; SNRPF (IntAct) [PMID 22810585]; SNU13 (BioGRID) [PMID 29117863]; SNX12 (BioGRID) [PMID 29117863]; SNX13 (BioGRID) [PMID 29117863]; SNX19 (BioGRID) [PMID 29117863]; SNX27 (BioGRID) [PMID 29117863]; SNX5 (BioGRID) [PMID 29117863]; SOAT1 (BioGRID) [PMID 29117863]; SOCS5 (BioGRID) [PMID 29117863]; SOD2 (BioGRID) [PMID 29117863]; SON (IntAct) [PMID 23853584]; SORCS2 (BioGRID) [PMID 29117863]; SOX13 (BioGRID) [PMID 29117863]; SP1 (BioGRID) [PMID 32576271]; SP100 (IntAct) [PMID 20064372]; SPAG17 (BioGRID) [PMID 29117863]; SPAG9 (BioGRID) [PMID 29117863]; SPATA21 (BioGRID) [PMID 29117863]; SPATA2L (BioGRID) [PMID 29117863]; SPATS2 (BioGRID) [PMID 29117863]; SPCS3 (BioGRID) [PMID 29117863]; SPDYA (BioGRID) [PMID 29117863]; SPIDR (BioGRID) [PMID 29117863]; SPINDOC (BioGRID) [PMID 29117863].
TRIM25 interacts with SPIRE1 (BioGRID) [PMID 29117863]; SPIRE2 (BioGRID) [PMID 29117863]; SPRED1 (BioGRID) [PMID 29117863]; SPSB3 (BioGRID) [PMID 29117863]; SPTAN1 (BioGRID) [PMID 29117863]; SPTBN1 (BioGRID) [PMID 29117863]; SPTBN2 (BioGRID) [PMID 29117863]; SPTLC2 (BioGRID) [PMID 29117863]; SPTSSA (BioGRID) [PMID 29117863]; SQSTM1 (BioGRID) [PMID 29117863, 31710640, 34037656]; SRC (BioGRID) [PMID 30100205]; SRD5A1 (BioGRID) [PMID 29117863]; SREBF1 (BioGRID) [PMID 29117863]; SRFBP1 (BioGRID) [PMID 29117863]; SRGAP1 (BioGRID) [PMID 29117863]; SRP72 (BioGRID) [PMID 29117863]; SRPK1 (BioGRID) [PMID 29117863]; SRPK2 (IntAct/BioGRID) [PMID 29117863, 32707033]; SRRM3 (BioGRID) [PMID 29117863]; SRSF11 (BioGRID) [PMID 29117863]; SRSF2 (BioGRID) [PMID 29117863]; SRSF3 (BioGRID) [PMID 29117863]; SRSF6 (BioGRID) [PMID 29117863]; SSBP1 (BioGRID) [PMID 29117863]; SSH1 (BioGRID) [PMID 29117863].
TRIM25 interacts with SSH2 (BioGRID) [PMID 29117863]; SSR3 (BioGRID) [PMID 29117863]; SSU72 (BioGRID) [PMID 29117863]; ST3GAL2 (BioGRID) [PMID 29117863]; ST3GAL4 (BioGRID) [PMID 29117863]; ST6GALNAC6 (BioGRID) [PMID 29117863]; STARD3 (BioGRID) [PMID 29117863]; STARD9 (BioGRID) [PMID 29117863]; STAT3 (BioGRID) [PMID 29117863]; STAT5B (BioGRID) [PMID 29117863]; STAU1 (IntAct/BioGRID) [PMID 20064372, 22810585, 23722113, 23853584, 28169297, 30948266 and 1 more]; STAU2 (IntAct) [PMID 23853584, 28169297]; STC2 (BioGRID) [PMID 29117863]; STEAP1B (BioGRID) [PMID 29117863]; STIP1 (BioGRID) [PMID 29117863]; STK10 (BioGRID) [PMID 29117863]; STK11 (IntAct/BioGRID) [PMID 25640309]; STK11IP (BioGRID) [PMID 29117863]; STK17A (BioGRID) [PMID 29117863]; STK24 (BioGRID) [PMID 29117863]; STK38 (BioGRID) [PMID 16884686, 29117863]; STK38L (BioGRID) [PMID 29117863]; STPG4 (BioGRID) [PMID 29117863]; STRBP (IntAct) [PMID 23853584]; STRN3 (BioGRID) [PMID 29117863].
TRIM25 interacts with STRN4 (BioGRID) [PMID 29117863]; STT3B (BioGRID) [PMID 29117863]; STUB1 (BioGRID) [PMID 29117863]; STX16 (BioGRID) [PMID 29117863]; STX16-NPEPL1 (BioGRID) [PMID 29117863]; STX17 (BioGRID) [PMID 33961781]; STX3 (BioGRID) [PMID 29117863]; STX5 (IntAct) [PMID 20064372]; STX6 (BioGRID) [PMID 29117863]; SUB1 (BioGRID) [PMID 29117863]; SUGP2 (BioGRID) [PMID 29117863]; SUGT1 (BioGRID) [PMID 35831314]; SUMO2 (BioGRID) [PMID 32786267]; SUN1 (BioGRID) [PMID 29117863]; SUN2 (BioGRID) [PMID 29117863]; SUPT16H (BioGRID) [PMID 29117863]; SUPT3H (BioGRID) [PMID 29117863]; SUPT5H (BioGRID) [PMID 29117863]; SUPT6H (BioGRID) [PMID 29117863]; SURF6 (BioGRID) [PMID 29117863]; SUSD6 (BioGRID) [PMID 29117863]; SUZ12 (BioGRID) [PMID 24457600, 29117863]; SUZ12P1 (BioGRID) [PMID 29117863]; SWSAP1 (IntAct) [PMID 31665741]; SYBU (BioGRID) [PMID 29117863].
TRIM25 interacts with SYNCRIP (IntAct/BioGRID) [PMID 22810585, 29117863]; SYNE1 (BioGRID) [PMID 29117863]; SYNE2 (BioGRID) [PMID 29117863]; SYNPO (BioGRID) [PMID 29117863]; SYPL1 (BioGRID) [PMID 29117863]; SZRD1 (BioGRID) [PMID 29117863]; TAB2 (BioGRID) [PMID 32024699]; TACC2 (BioGRID) [PMID 29117863]; TAF1 (BIND) [PMID 12808131]; TAF15 (IntAct/BioGRID) [PMID 22810585, 29117863]; TAF5L (BioGRID) [PMID 29117863]; TAF8 (BioGRID) [PMID 29117863]; TAFA2 (BioGRID) [PMID 29117863]; TAGLN2 (BioGRID) [PMID 29117863]; TALDO1 (BioGRID) [PMID 29117863]; TAOK3 (BioGRID) [PMID 29117863]; TARBP2 (IntAct) [PMID 20064372, 23853584]; TARDBP (BioGRID) [PMID 29117863]; TARS1 (BioGRID) [PMID 29117863]; TAS2R9 (BioGRID) [PMID 29117863]; TASOR (BioGRID) [PMID 29117863]; TAX1BP3 (IntAct/BioGRID) [PMID 23853584, 29117863]; TBC1D16 (BioGRID) [PMID 29117863]; TBC1D24 (BioGRID) [PMID 29117863]; TBC1D2B (BioGRID) [PMID 29117863].
TRIM25 interacts with TBC1D30 (BioGRID) [PMID 29117863]; TBCD (BioGRID) [PMID 29117863]; TBL1X (BioGRID) [PMID 29117863]; TBL1XR1 (BioGRID) [PMID 29117863]; TBL2 (BioGRID) [PMID 29117863]; TBRG4 (BioGRID) [PMID 29117863]; TBX1 (BioGRID) [PMID 29117863]; TCEAL1 (IntAct/BioGRID) [PMID 26186194, 28514442, 33961781]; TCF12 (BioGRID) [PMID 29117863]; TCF20 (BioGRID) [PMID 29117863]; TCFL5 (BioGRID) [PMID 29117863]; TCOF1 (BioGRID) [PMID 29117863]; TCP11L1 (BioGRID) [PMID 29117863]; TDG (BioGRID) [PMID 29117863]; TDRD3 (BioGRID) [PMID 29395067]; TDRD9 (BioGRID) [PMID 29117863]; TEAD1 (BioGRID) [PMID 29117863]; TEAD3 (BioGRID) [PMID 29117863]; TENT4A (BioGRID) [PMID 29117863]; TENT4B (BioGRID) [PMID 29117863]; TEX2 (BioGRID) [PMID 29117863]; TFG (BioGRID/HPRD) [PMID 11591653, 23810392]; TFRC (BioGRID) [PMID 29117863]; TGFB1 (BioGRID) [PMID 29117863]; TGFBR1 (BioGRID) [PMID 29117863].
TRIM25 interacts with TGFBR2 (BioGRID) [PMID 29117863]; TGFBRAP1 (BioGRID) [PMID 29117863]; TGIF2 (BioGRID) [PMID 29117863]; TGIF2-RAB5IF (BioGRID) [PMID 29117863]; TGM1 (BioGRID) [PMID 29117863]; THAP3 (BioGRID) [PMID 29117863]; THAP4 (BioGRID) [PMID 29117863]; THOC3 (BioGRID) [PMID 29117863]; THRAP3 (BioGRID) [PMID 29117863]; THRIL (BioGRID) [PMID 29117863]; TIA1 (BioGRID) [PMID 31710640]; TIAL1 (BioGRID) [PMID 29117863, 30342007]; TICAM1 (BioGRID) [PMID 29117863]; TICAM2 (BioGRID) [PMID 29117863]; TIMM17A (BioGRID) [PMID 29117863]; TIMM50 (IntAct/BioGRID) [PMID 22810585, 29117863]; TIMP2 (BioGRID) [PMID 29117863]; TINCR (BioGRID) [PMID 29117863]; TIPARP (BioGRID) [PMID 35439318]; TJAP1 (BioGRID) [PMID 29117863]; TLDC2 (BioGRID) [PMID 29117863]; TLE1 (BioGRID) [PMID 29117863]; TM4SF1 (BioGRID) [PMID 29117863]; TM7SF3 (BioGRID) [PMID 29117863]; TM9SF3 (BioGRID) [PMID 29117863].
TRIM25 interacts with TM9SF4 (BioGRID) [PMID 29117863]; TMC5 (BioGRID) [PMID 29117863]; TMCO1 (BioGRID) [PMID 29117863]; TMCO3 (BioGRID) [PMID 29117863]; TMED10 (BioGRID) [PMID 29117863]; TMED7 (BioGRID) [PMID 29117863]; TMED7-TICAM2 (BioGRID) [PMID 29117863]; TMED9 (BioGRID) [PMID 29117863]; TMEM101 (BioGRID) [PMID 29117863]; TMEM107 (BioGRID) [PMID 29117863]; TMEM109 (BioGRID) [PMID 29117863]; TMEM120B (BioGRID) [PMID 29117863]; TMEM141 (BioGRID) [PMID 29117863]; TMEM14B (BioGRID) [PMID 29117863]; TMEM161A (BioGRID) [PMID 29117863]; TMEM165 (BioGRID) [PMID 29117863]; TMEM184A (BioGRID) [PMID 29117863]; TMEM199 (BioGRID) [PMID 29117863]; TMEM214 (BioGRID) [PMID 29117863]; TMEM241 (BioGRID) [PMID 29117863]; TMEM242 (BioGRID) [PMID 29117863]; TMEM245 (BioGRID) [PMID 29117863]; TMEM33 (BioGRID) [PMID 29117863]; TMEM38A (BioGRID) [PMID 29117863]; TMEM38B (BioGRID) [PMID 29117863].
TRIM25 interacts with TMEM50A (BioGRID) [PMID 29117863]; TMEM50B (BioGRID) [PMID 29117863]; TMEM53 (BioGRID) [PMID 29117863]; TMEM9 (BioGRID) [PMID 29117863]; TMEM91 (BioGRID) [PMID 29117863]; TMOD3 (BioGRID) [PMID 29117863]; TMPO (IntAct) [PMID 28169297]; TMTC3 (BioGRID) [PMID 29117863]; TMX2 (BioGRID) [PMID 29117863]; TMX2-CTNND1 (BioGRID) [PMID 29117863]; TNFRSF10A (BioGRID) [PMID 29117863]; TNFRSF10B (BioGRID) [PMID 29117863]; TNFRSF1A (BioGRID) [PMID 29117863]; TNIP2 (IntAct/BioGRID) [PMID 30561431]; TNKS (BioGRID) [PMID 29117863]; TNKS2 (BioGRID) [PMID 29117863]; TNNI3 (IntAct) [PMID 23853584]; TNPO1 (BioGRID) [PMID 29117863]; TNPO3 (BioGRID) [PMID 29117863]; TNRC18 (BioGRID) [PMID 29117863]; TNS3 (BioGRID) [PMID 29117863]; TOM1L1 (BioGRID) [PMID 29117863]; TOMM20 (BioGRID) [PMID 29117863]; TOMM34 (BioGRID) [PMID 29117863]; TOP1 (BioGRID) [PMID 29117863].
TRIM25 interacts with TOP3B (BioGRID) [PMID 29395067]; TOR1AIP2 (BioGRID) [PMID 29117863]; TP53 (BioGRID) [PMID 27545325, 29379164, 32807901, 33931764]; TPCN2 (BioGRID) [PMID 29117863]; TPD52L2 (BioGRID) [PMID 26344197, 29117863]; TPI1 (IntAct/BioGRID) [PMID 22810585, 29117863]; TPM2 (BioGRID) [PMID 29117863]; TRAF2 (BioGRID) [PMID 32024699]; TRAF6 (IntAct/BioGRID) [PMID 22493164]; TRAF7 (BioGRID) [PMID 29117863]; TRAPPC10 (BioGRID) [PMID 29117863]; TRAPPC3 (BioGRID) [PMID 29117863]; TRIM28 (BioGRID) [PMID 29117863, 29955894]; TRIM31 (BioGRID) [PMID 34650049]; TRIM33 (BioGRID) [PMID 29117863]; TRIM50 (BioGRID) [PMID 28431233]; TRIM56 (BioGRID) [PMID 29117863]; TRIM59 (BioGRID) [PMID 29117863]; TRIM67 (BioGRID) [PMID 36215168]; TRIM8 (IntAct/BioGRID) [PMID 22493164]; TRIO (BioGRID) [PMID 29117863]; TRIP13 (BioGRID) [PMID 29117863]; TRIP4 (BioGRID) [PMID 29395067]; TRMT61A (BioGRID) [PMID 29117863]; TRPC4AP (BioGRID) [PMID 29117863].
TRIM25 interacts with TRPM7 (BioGRID) [PMID 29117863]; TSEN2 (BioGRID) [PMID 29117863]; TSFM (BioGRID) [PMID 29117863]; TSG101 (BioGRID) [PMID 26344197]; TSNAX (BioGRID) [PMID 29117863]; TSNAX-DISC1 (BioGRID) [PMID 29117863]; TSNAXIP1 (BioGRID) [PMID 29117863]; TSPAN17 (BioGRID) [PMID 29117863]; TSPAN5 (BioGRID) [PMID 29117863]; TSR1 (BioGRID) [PMID 29117863]; TTC19 (BioGRID) [PMID 29117863]; TTC27 (BioGRID) [PMID 29117863]; TTC4 (BioGRID) [PMID 29117863]; TTC7A (BioGRID) [PMID 29117863]; TTI2 (BioGRID) [PMID 29117863]; TUBA1A (IntAct) [PMID 22810585]; TUBA4A (IntAct) [PMID 22810585]; TUBAP2 (BioGRID) [PMID 29117863]; TUBB (IntAct) [PMID 22810585]; TUBB2A (BioGRID) [PMID 29117863]; TUBB2B (BioGRID) [PMID 29117863]; TUBB3 (BioGRID) [PMID 29117863]; TUBB4A (BioGRID) [PMID 29117863]; TUBB4B (IntAct/BioGRID) [PMID 22810585, 29117863]; TUBB6 (BioGRID) [PMID 29117863].
TRIM25 interacts with TULP4 (BioGRID) [PMID 29117863]; TXLNA (BioGRID) [PMID 29117863]; TXNDC11 (BioGRID) [PMID 29117863]; TXNDC12 (BioGRID) [PMID 29117863]; TXNDC5 (BioGRID) [PMID 35831314]; TXNRD1 (BioGRID) [PMID 26344197, 29117863, 35831314]; UAP1 (BioGRID) [PMID 22939629]; UBA1 (BioGRID) [PMID 24399297]; UBA2 (BioGRID) [PMID 29117863]; UBAC1 (BioGRID) [PMID 29117863]; UBAP1 (BioGRID) [PMID 29117863]; UBAP2 (BioGRID) [PMID 29117863]; UBAP2L (BioGRID) [PMID 29117863]; UBASH3B (BioGRID) [PMID 29117863]; UBC (BioGRID) [PMID 27425606]; UBE2D1 (IntAct/BioGRID) [PMID 17392790, 19549727, 22350887, 24810856, 27626314, 30118695 and 3 more]; UBE2D2 (IntAct/BioGRID) [PMID 17418098, 19549727, 22350887, 27425606, 29117863, 29643511]; UBE2D3 (IntAct/BioGRID) [PMID 19549727, 22350887, 29117863, 34445801]; UBE2D4 (IntAct/BioGRID) [PMID 19549727]; UBE2G1 (BioGRID) [PMID 29117863]; UBE2G2 (BioGRID) [PMID 29117863]; UBE2I (IntAct) [PMID 20064372]; UBE2J2 (BioGRID) [PMID 19549727, 29117863]; UBE2L3 (BioGRID) [PMID 29117863, 29643511]; UBE2L6 (BioGRID/HPRD) [PMID 12075357].
TRIM25 interacts with UBE2N (IntAct/BioGRID) [PMID 19549727, 27425606, 29117863, 31006531]; UBE2O (BioGRID) [PMID 29117863]; UBE2Q2 (IntAct) [PMID 19549727]; UBE2Q2P2 (BioGRID) [PMID 29117863]; UBE2S (BioGRID) [PMID 22939629, 29117863]; UBE2V1 (BioGRID) [PMID 27425606, 29117863]; UBE3C (BioGRID) [PMID 29117863]; UBE3D (BioGRID) [PMID 29117863]; UBE4B (BioGRID) [PMID 29117863]; UBN2 (BioGRID) [PMID 29117863]; UBQLN1 (BioGRID) [PMID 29117863]; UBR5 (BioGRID) [PMID 29117863]; UBTF (BioGRID) [PMID 29117863]; UBXN2A (BioGRID) [PMID 29117863]; UBXN6 (BioGRID) [PMID 22939629, 29117863]; UCK2 (BioGRID) [PMID 29117863]; UCP2 (BioGRID) [PMID 29117863]; UFL1 (BioGRID) [PMID 32807901]; UGCG (BioGRID) [PMID 29117863]; UGDH (BioGRID) [PMID 29117863]; UIMC1 (BioGRID) [PMID 29117863]; ULK1 (BioGRID) [PMID 29117863]; UPF1 (IntAct/BioGRID) [PMID 22810585, 28169297, 29117863, 29395067]; UQCC1 (BioGRID) [PMID 29117863]; UQCC2 (BioGRID) [PMID 29117863].
TRIM25 interacts with URM1 (BioGRID) [PMID 29117863]; UROS (BioGRID) [PMID 26344197, 29117863]; USHBP1 (BioGRID) [PMID 29117863]; USP10 (BioGRID) [PMID 29395067, 34416231]; USP11 (BioGRID) [PMID 29117863]; USP14 (BioGRID) [PMID 29117863]; USP15 (BioGRID) [PMID 24399297]; USP19 (BioGRID) [PMID 29117863]; USP22 (BioGRID) [PMID 29117863]; USP24 (BioGRID) [PMID 29117863]; USP32 (BioGRID) [PMID 29117863]; USP34 (BioGRID) [PMID 29117863]; USP36 (BioGRID) [PMID 29117863]; USP39 (BioGRID) [PMID 23105109, 29117863]; USP5 (BioGRID) [PMID 29117863]; USP53 (BioGRID) [PMID 29117863, 35654790]; USP54 (BioGRID) [PMID 29117863]; USP7 (BioGRID) [PMID 29117863]; USP9X (BioGRID) [PMID 29117863]; UTP11 (BioGRID) [PMID 29117863]; UTP18 (BioGRID) [PMID 29117863]; UTP20 (BioGRID) [PMID 29117863]; UTP4 (BioGRID) [PMID 29117863]; UTP6 (BioGRID) [PMID 29117863]; VAMP3 (BioGRID) [PMID 29117863].
TRIM25 interacts with VANGL1 (BioGRID) [PMID 29117863]; VASP (BioGRID) [PMID 29117863]; VAV2 (BioGRID) [PMID 29117863]; VCL (BioGRID) [PMID 29117863]; VCP (BioGRID) [PMID 23383273, 29117863]; VGLL4 (BioGRID) [PMID 29117863]; VIPR1 (BioGRID) [PMID 29117863]; VKORC1L1 (BioGRID) [PMID 29117863]; VPS35L (BioGRID) [PMID 26344197, 29117863]; VPS4A (BioGRID) [PMID 29117863]; VPS53 (BioGRID) [PMID 29117863]; VPS72 (BioGRID) [PMID 29117863]; VRK1 (BioGRID) [PMID 29117863]; VTRNA1-1 (BioGRID) [PMID 29117863]; VTRNA2-1 (BioGRID) [PMID 29117863]; WARS1 (BioGRID) [PMID 22939629, 26344197]; WASF1 (BioGRID) [PMID 29117863]; WASF2 (BioGRID) [PMID 29117863]; WDPCP (BioGRID) [PMID 29117863]; WDR1 (BioGRID) [PMID 29117863]; WDR13 (BioGRID) [PMID 29117863]; WDR3 (BioGRID) [PMID 29117863]; WDR37 (BioGRID) [PMID 29117863]; WDR4 (BioGRID) [PMID 29117863]; WDR43 (BioGRID) [PMID 29117863].
TRIM25 interacts with WDR46 (BioGRID) [PMID 29117863]; WDR6 (IntAct/BioGRID) [PMID 22810585, 28169297, 29117863]; WDR77 (BioGRID) [PMID 29117863]; WDR91 (BioGRID) [PMID 29117863]; WEE1 (BioGRID) [PMID 29117863]; WIPF2 (BioGRID) [PMID 29117863]; WLS (BioGRID) [PMID 29117863]; WNK1 (BioGRID) [PMID 29117863]; WNK2 (BioGRID) [PMID 29117863]; WNT1 (BioGRID) [PMID 29117863]; WNT7B (BioGRID) [PMID 29117863]; WNT8B (BioGRID) [PMID 29117863]; WSB1 (BioGRID) [PMID 29117863]; WTAP (BioGRID) [PMID 29117863]; WWC1 (BioGRID) [PMID 29117863]; WWOX (BioGRID) [PMID 29117863]; WWP2 (BioGRID) [PMID 31048545]; WWTR1 (BioGRID) [PMID 29117863]; WWTR1-AS1 (BioGRID) [PMID 29117863]; XPNPEP1 (BioGRID) [PMID 29117863]; XPO1 (BioGRID) [PMID 29117863]; XPO4 (BioGRID) [PMID 29117863]; XPO6 (BioGRID) [PMID 29117863]; XPO7 (BioGRID) [PMID 29117863]; XPOT (BioGRID) [PMID 29117863].
TRIM25 interacts with XPR1 (BioGRID) [PMID 29117863]; XRCC3 (IntAct/BioGRID) [PMID 25640309, 29117863]; XRCC5 (BioGRID) [PMID 29117863, 35331835]; XRCC6 (BioGRID) [PMID 29117863]; YBX1 (IntAct/BioGRID) [PMID 22810585, 29117863, 35831314, 36012594]; YBX3 (IntAct/BioGRID) [PMID 22810585, 29117863]; YEATS2 (BioGRID) [PMID 29117863]; YIF1B (BioGRID) [PMID 29117863]; YIPF4 (BioGRID) [PMID 29117863]; YPEL2 (BioGRID) [PMID 29117863]; YWHAB (IntAct/BioGRID) [PMID 22810585, 29117863]; YWHAE (IntAct/BioGRID) [PMID 22810585, 29117863]; YWHAG (IntAct) [PMID 22810585]; YWHAQ (IntAct/BioGRID) [PMID 22810585, 29117863, 31710640]; YWHAZ (IntAct/BioGRID) [PMID 22810585, 29117863]; YY1 (BioGRID) [PMID 29117863]; YY1AP1 (BioGRID) [PMID 29117863]; ZBTB10 (BioGRID) [PMID 29117863]; ZBTB17 (IntAct) [PMID 23853584]; ZBTB43 (BioGRID) [PMID 29117863]; ZBTB46 (BioGRID) [PMID 29117863]; ZBTB7A (BioGRID) [PMID 29117863]; ZBTB7B (BioGRID) [PMID 29117863]; ZC3H7A (BioGRID) [PMID 30995489]; ZC3H7B (BioGRID) [PMID 29117863].
TRIM25 interacts with ZC3HAV1 (IntAct/BioGRID) [PMID 28060952, 28202764, 29117863, 29395067, 34695163, 35800389 and 1 more]; ZCCHC24 (BioGRID) [PMID 29117863]; ZCCHC3 (BioGRID) [PMID 30193849]; ZDHHC14 (BioGRID) [PMID 29117863]; ZDHHC5 (IntAct/BioGRID) [PMID 29117863, 31402609]; ZFAND3 (BioGRID) [PMID 29117863]; ZFAS1 (BioGRID) [PMID 29117863]; ZFHX3 (BioGRID) [PMID 22452784, 29117863]; ZFP41 (BioGRID) [PMID 29117863]; ZFR (BioGRID) [PMID 29117863]; ZFX (BioGRID) [PMID 29117863]; ZKSCAN5 (BioGRID) [PMID 29117863]; ZMAT2 (BioGRID) [PMID 29117863]; ZMAT3 (IntAct) [PMID 20064372]; ZMAT4 (IntAct) [PMID 20064372]; ZMIZ1 (BioGRID) [PMID 29117863]; ZMIZ2 (BioGRID) [PMID 29117863]; ZMYM2 (IntAct/BioGRID) [PMID 23853584, 29117863]; ZNF124 (BioGRID) [PMID 29117863]; ZNF131 (BioGRID) [PMID 29117863]; ZNF148 (BioGRID) [PMID 29117863]; ZNF197 (BioGRID) [PMID 29117863]; ZNF24 (IntAct/BioGRID) [PMID 20211142]; ZNF264 (BioGRID) [PMID 29117863]; ZNF277 (BioGRID) [PMID 29117863].
TRIM25 interacts with ZNF326 (BioGRID) [PMID 29117863]; ZNF346 (IntAct) [PMID 20064372]; ZNF354B (BioGRID) [PMID 29117863]; ZNF444 (BioGRID) [PMID 29117863]; ZNF445 (BioGRID) [PMID 29117863]; ZNF460 (BioGRID) [PMID 29117863]; ZNF467 (BioGRID) [PMID 29117863]; ZNF484 (BioGRID) [PMID 29117863]; ZNF587B (BioGRID) [PMID 29117863]; ZNF598 (BioGRID) [PMID 29117863]; ZNF609 (BioGRID) [PMID 29117863]; ZNF668 (BioGRID) [PMID 29117863]; ZNF713 (BioGRID) [PMID 29117863]; ZNF746 (BioGRID) [PMID 25315684]; ZNF787 (BioGRID) [PMID 29117863]; ZNHIT3 (BioGRID) [PMID 29117863]; ZP3 (BioGRID) [PMID 29117863]; ZRANB1 (BioGRID) [PMID 33853758, 35944360]; ZRANB3 (BioGRID) [PMID 29117863]; ZSCAN25 (BioGRID) [PMID 29117863]; ZYX (IntAct/BioGRID) [PMID 23853584, 29117863].
TRIM25 is in a complex with G3BP2 (CORUM) [PMID 29379164]; RIGI (CORUM) [PMID 17392790].